# polydactyly

Organism: Homo sapiens
Source: Enrichr library OMIM Expanded
Set type: genes associated with a disease
Resource: http://www.omim.org/downloads

Genes (84):
- PAPA2 (postaxial polydactyly, type A2)
- AIP (AHR interacting HSP90 co-chaperone)
- HNF1A (HNF1 homeobox A)
- ADCY5 (adenylate cyclase 5)
- PPP2CA (protein phosphatase 2 catalytic subunit alpha)
- PTPRK (protein tyrosine phosphatase receptor type K)
- CTNNB1 (catenin beta 1)
- HMGA2 (high mobility group AT-hook 2)
- TSHR (thyroid stimulating hormone receptor)
- CEBPA (CCAAT enhancer binding protein alpha)
- CREB1 (cAMP responsive element binding protein 1)
- MIPOL1 (mirror-image polydactyly 1)
- NFKB1 (nuclear factor kappa B subunit 1)
- CDX2 (caudal type homeobox 2)
- EGFR (epidermal growth factor receptor)
- ADCY2 (adenylate cyclase 2)
- LMBR1 (limb development membrane protein 1)
- CSNK2A2 (casein kinase 2 alpha 2)
- MEN1 (menin 1)
- NR2F1 (nuclear receptor subfamily 2 group F member 1)
- GNAQ (G protein subunit alpha q)
- HSP90AA1 (heat shock protein 90 alpha family class A member 1)
- HDAC2 (histone deacetylase 2)
- GNAI2 (G protein subunit alpha i2)
- PAPA4 (Polydactyly, postaxial, type A4)
- PAPA3 (Polydactyly, postaxial, type A3)
- CCND1 (cyclin D1)
- RELA (RELA proto-oncogene, NF-kB subunit)
- GNAS (GNAS complex locus)
- STAT3 (signal transducer and activator of transcription 3)
- FOS (Fos proto-oncogene, AP-1 transcription factor subunit)
- CAV1 (caveolin 1)
- JAK2 (Janus kinase 2)
- CTBP1 (C-terminal binding protein 1)
- KPNA2 (karyopherin subunit alpha 2)
- PIK3R1 (phosphoinositide-3-kinase regulatory subunit 1)
- LHB (luteinizing hormone subunit beta)
- ARHGEF4 (Rho guanine nucleotide exchange factor 4)
- ARNT (aryl hydrocarbon receptor nuclear translocator)
- RGS18 (regulator of G protein signaling 18)
- NCOR2 (nuclear receptor corepressor 2)
- GTF2B (general transcription factor IIB)
- CREBBP (CREB binding lysine acetyltransferase)
- FUS (FUS DNA/RNA binding protein)
- DRD2 (dopamine receptor D2)
- CAV3 (caveolin 3)
- IQGAP1 (IQ motif containing GTPase activating protein 1)
- ADCY1 (adenylate cyclase 1)
- CRHR1 (corticotropin releasing hormone receptor 1)
- OPRD1 (opioid receptor delta 1)
- ADRB2 (adrenoceptor beta 2)
- CDK1 (cyclin dependent kinase 1)
- CSNK2A1 (casein kinase 2 alpha 1)
- TMIP
- POU2F1 (POU class 2 homeobox 1)
- VIPR1 (vasoactive intestinal peptide receptor 1)
- PTGIR (prostaglandin I2 receptor)
- HNF1B (HNF1 homeobox B)
- TSHB (thyroid stimulating hormone subunit beta)
- THRA (thyroid hormone receptor alpha)
- PRKACA (protein kinase cAMP-activated catalytic subunit alpha)
- AXIN2 (axin 2)
- EP300 (EP300 lysine acetyltransferase)
- PTPN13 (protein tyrosine phosphatase non-receptor type 13)
- DRD1 (dopamine receptor D1)
- GIPC1 (GIPC PDZ domain containing family member 1)
- ADORA2A (adenosine A2a receptor)
- HNF4A (hepatocyte nuclear factor 4 alpha)
- APC (APC regulator of Wnt signaling pathway)
- PTPRU (protein tyrosine phosphatase receptor type U)
- JAK1 (Janus kinase 1)
- IGF1R (insulin like growth factor 1 receptor)
- SMAD1 (SMAD family member 1)
- LHCGR (luteinizing hormone/choriogonadotropin receptor)
- PLAG1 (PLAG1 zinc finger)
- PPARA (peroxisome proliferator activated receptor alpha)
- CXCR2 (C-X-C motif chemokine receptor 2)
- NHERF1 (NHERF family PDZ scaffold protein 1)
- AHR (aryl hydrocarbon receptor)
- PTK2 (protein tyrosine kinase 2)
- AKAP13 (A-kinase anchoring protein 13)
- BUB1 (BUB1 mitotic checkpoint serine/threonine kinase)
- TFAP2A (transcription factor AP-2 alpha)
- CGA (glycoprotein hormones, alpha polypeptide)
